microRNA set: GO0031252 cell leading edge
Species: Mus musculus
Database: miEAA, miRWalk GO mature

microRNAs (22):
- mmu-miR-19b-3p
- mmu-miR-30e-5p
- mmu-miR-34b-5p
- mmu-miR-425-5p
- mmu-miR-541-5p
- mmu-miR-9-5p
- mmu-miR-362-5p
- mmu-miR-15a-5p
- mmu-miR-301b-3p
- mmu-miR-324-3p
- mmu-miR-223-3p
- mmu-miR-181a-5p
- mmu-miR-136-5p
- mmu-miR-150-5p
- mmu-miR-7b-5p
- mmu-miR-24-3p
- mmu-miR-758-3p
- mmu-miR-340-5p
- mmu-miR-22-3p
- mmu-let-7b-5p
- mmu-miR-17-5p
- mmu-miR-124-3p
